Brevibacillus brevis: curated Gene Ontology annotations
Source: UniProt-GOA
Evidence codes: ISS sequence or structural similarity

arginase activity (molecular function, GO:0004053)
- rocF (Arginase): enables, ISS
